Organism: Mus musculus
Source: RegNetwork

Targets (1):
mmu-miR-125a-5p

Regulator: Ped (preimplantation embryo development)
